# calcium ion transmembrane import into cytosol

Organism: Canis lupus familiaris
Source: Gene Ontology annotations
Aspect: biological process
Evidence codes: IBA biological aspect of ancestor; IEA electronic annotation; ISS sequence or structural similarity

A process in which a calcium ion is transported from one side of a membrane to the other into the cytosol by means of some agent such as a transporter or pore.

Genes annotated directly (2):
- GRIN2B (glutamate ionotropic receptor NMDA type subunit 2B): involved in, ISS
- TRPA1 (transient receptor potential cation channel subfamily A member 1): involved in, IBA

Genes annotated directly: involved in, IEA (5):
GRIN2A, GRIN2C, GRIN2D, SELENON, TRPM2

Further genes annotated to more specific terms (65):
- CACNA1A (calcium voltage-gated channel subunit alpha1 A)
- CACNA1B (calcium voltage-gated channel subunit alpha1 B)
- CACNA1C (calcium voltage-gated channel subunit alpha1 C)
- CACNA1D (calcium voltage-gated channel subunit alpha1 D)
- CACNA1E (calcium voltage-gated channel subunit alpha1 E)
- CACNA1F (calcium voltage-gated channel subunit alpha1 F)
- CACNA1G (calcium voltage-gated channel subunit alpha1 G)
- CACNA1H (calcium voltage-gated channel subunit alpha1 H)
- CACNA1I (calcium voltage-gated channel subunit alpha1 I)
- CACNA1S (calcium voltage-gated channel subunit alpha1 S)
- CCL19 (C-C motif chemokine ligand 19)
- CCL21 (C-C motif chemokine ligand 21)
- CCL3 (chemokine (C-C motif) ligand 3)
- CCR5 (C-C motif chemokine receptor 5)
- CCR7 (C-C motif chemokine receptor 7)
- CHERP (calcium homeostasis endoplasmic reticulum protein)
- DDIT3 (DNA damage inducible transcript 3)
- ERO1A (endoplasmic reticulum oxidoreductase 1 alpha)
- GHITM (growth hormone inducible transmembrane protein)
- GP9 (glycoprotein IX platelet)
- HSF4 (heat shock transcription factor 4)
- HTR2A (5-hydroxytryptamine receptor 2A)
- HTR2B (5-hydroxytryptamine receptor 2B)
- HTR2C (5-hydroxytryptamine receptor 2C)
- IBTK (inhibitor of Bruton tyrosine kinase)
- ITPR1 (inositol 1,4,5-trisphosphate receptor type 1)
- ITPR2 (inositol 1,4,5-trisphosphate receptor type 2)
- ITPR3 (inositol 1,4,5-trisphosphate receptor type 3)
- LCK (LCK proto-oncogene, Src family tyrosine kinase)
- LETM1 (leucine zipper and EF-hand containing transmembrane protein 1)
- NALF1 (NALCN channel auxiliary factor 1)
- NALF2 (NALCN channel auxiliary factor 2)
- PKD2 (polycystin 2, transient receptor potential cation channel)
- PLCB1 (phospholipase C beta 1)
- PLCB2 (phospholipase C beta 2)
- PLCB3 (phospholipase C beta 3)
- PLCB4 (phospholipase C beta 4)
- PLCE1 (phospholipase C epsilon 1)
- PLCG1 (phospholipase C gamma 1)
- PLCG2 (phospholipase C gamma 2)
- PLCH1 (phospholipase C eta 1)
- PLCH2 (phospholipase C eta 2)
- PLCL1 (phospholipase C like 1 (inactive))
- PLCL2 (phospholipase C like 2)
- PTPRC (protein tyrosine phosphatase receptor type C)
- RYR1 (ryanodine receptor 1)
- RYR2 (ryanodine receptor 2)
- RYR3 (ryanodine receptor 3)
- SLC24A2 (solute carrier family 24 member 2)
- SLC24A4 (solute carrier family 24 member 4)
- SLC8A1 (solute carrier family 8 member A1)
- SLC8A2 (solute carrier family 8 member A2)
- SLC8A3 (solute carrier family 8 member A3)
- SLC8B1 (solute carrier family 8 member B1)
- TMEM38A (transmembrane protein 38A)
- TMEM38B (transmembrane protein 38B)
- TPCN2 (two pore segment channel 2)
- TRDN (triadin)
- TRPM1 (transient receptor potential cation channel subfamily M member 1)
- TRPV1 (transient receptor potential cation channel subfamily V member 1)
- TRPV2 (transient receptor potential cation channel subfamily V member 2)
- TRPV3 (transient receptor potential cation channel subfamily V member 3)
- TRPV4 (transient receptor potential cation channel subfamily V member 4)
- TRPV5 (transient receptor potential cation channel subfamily V member 5)
- TRPV6 (transient receptor potential cation channel subfamily V member 6)

Identifier: GO:0097553
Parent terms: is a calcium ion transmembrane transport
Child terms with annotated genes: release of sequestered calcium ion into cytosol (42); calcium ion transport into cytosol (2); calcium ion import across plasma membrane (24)
